Organism: Dictyostelium discoideum
Source: Gene Ontology annotations
Aspect: molecular function
Evidence codes: IPI physical interaction

Genes annotated directly (1):
- DDB_G0283855 (hypothetical protein): enables, IPI with DDB_G0290333 PMID:28546289; IPI with V4-7 PMID:28546289

GO term: protease binding
Binding to a protease or a peptidase.
Identifier: GO:0002020
Parent terms: is a enzyme binding
